transforming growth factor beta receptor signaling pathway
Xenopus laevis, Gene Ontology annotations

The series of molecular signals initiated by an extracellular ligand binding to a transforming growth factor beta receptor on the surface of a target cell, and ending with the regulation of a downstream cellular process, e.g. transcription.

Identifier: GO:0007179
Synonyms: TGF-beta receptor signaling pathway; TGF-beta receptor signalling pathway; TGFbeta receptor signaling pathway; TGFbeta receptor signalling pathway; transforming growth factor beta receptor signalling pathway
Parent terms: is a transforming growth factor beta receptor superfamily signaling pathway; part of cellular response to transforming growth factor beta stimulus
Aspect: biological process
Evidence codes: IDA direct assay; IEA electronic annotation; IMP mutant phenotype

Genes annotated directly (3):
- foxh1.2.L (forkhead box H1, gene 2 L homeolog): acts upstream of or within, IMP PMID:14729957; IEA
- foxh1.L (forkhead box H1 L homeolog): acts upstream of or within, IDA PMID:10349617; IMP PMID:14729957; IEA
- nlk.2.S (nemo-like kinase, gene 2 S homeolog): acts upstream of or within, IMP PMID:15004007

Genes annotated directly: acts upstream of or within, IEA (5):
- ltbp1.S (latent transforming growth factor beta binding protein 1 S homeolog)
- ltbp1.L (latent transforming growth factor beta binding protein 1 L homeolog)
- acvr1.L (activin A receptor type 1 L homeolog)
- acvr1.S (activin A receptor type 1 S homeolog)
- smad2.L (SMAD family member 2 L homeolog)
